TET2 (tet methylcytosine dioxygenase 2)
Homo sapiens, ChEA3 tissue library, lymphatic

Content: genes co-expressed with the factor in samples of this tissue

Co-expressed genes (300):
MED13, SETD2, PHF3, SIPA1L1, MTRNR2L6, MTRNR2L8, BRD10, NIPBL, KAT6A, CEP350, MTRNR2L1, ASH1L, PRRC2C, KMT2A, KMT2C, ZNF37A, USF3, RC3H1, USP24, PIAS1, HIVEP1, EP300, FBXL20, BPTF, MTRNR2L11,
PHC3, USP34, SESN3, PRDM2, RFX7, CNOT1, DICER1, CHD2, REL, SP1, JMJD1C, GATAD2B, KMT2E, MTRNR2L10, C12orf42, AFF1, HIVEP2, JARID2, NFAT5, SSH2, NECTIN4-AS1, ZNF571, XRN1, GNA13, BAZ1A,
SPEN, ZNF430, AKR1B15, BRAF, TLR1, VPS13D, ALMS1, SMCHD1, OLA1P3, LCLAT1, BACH1, IGKV1-6, FOXP1, SLC12A6, MTRNR2L12, OTUD4, ATXN7, ZNF398, CBL, RLF, SNX27, RP11-274B21.1, NIN, ELK4, BACH2,
NPAT, AC004824.1, AC004824.2, ZNF506, DNAJC19P5, CCR7, AC010733.5, CTD-2017C7.3, MYCBP2, ZNF141, FRYL, CCNI, NSD3, LHFPL5, SOD2, AC131263.1, PIKFYVE, ZEB2, TUT7, SETD5, SIMC1, PRDM7, PHACTR2P1, EMSY, GADL1,
PHLPP2, B4GALNT2, NDE1, CLASP1, POU2F1, DDX6, ZNF782, HOOK3, DYRK1A, FGF13, HEATR6, ARID5B, NCOA1, IQCF3, SIN3A, AGFG1, PIK3C3, HMGN1P2, AP000936.1, ZCCHC2, MYLK3, RP11-712B9.6, RNF169, RP11-455G16.1, TNRC6B,
USP37, ATP5MFP6, EIF4EP1, SYNE2, CDK12, PEAK1, CYB5R4, DNAJB7, RP11-484L7.2, OR7A5, AC005086.2, UBR4, BRWD3, KDM7A, ZHX2, CD44, AGO3, CREBBP, ZDHHC2, AKAP11, PCF11, ZNF160, KLHL8, RP11-1113L8.6, RALGAPA1,
MKLN1, NOPCHAP1, TAB2, RNF38, NSD1, CLN5, FBXO15, WNK1, HLA-U, TCP11L2, POU5F2, PAPOLG, RP11-603J24.9, ZNF675, MXD1, SCAF8, GDAP2, SHOC1, UTY, KANSL1, SETX, TTC3, ANKRD17, ZNF233, ZNF471,
RSBN1, DOCK11, TIGD1, ZNF652, PPTC7, FAM193A, BIRC6, AL365202.1, CTD-2370N5.3, FAM228B, SMAD3, TRIP11, PLXNC1, AGO1, INTU, VPS13B, DMXL1, LY9, PTBP3, CD55, HELB, SERTAD2, ZBTB20, PDZD8, ZBTB34,
AKAP9, SCAF4, IGLJ3, RNMT, CHD9, RPL39P28, RP5-1000K24.2, GOLGA5P1, RP11-635N19.2, RSF1, CCDC169, RNF111, NUP153, B4GALT1, WAPL, ZNF609, ZNF407, AL691477.1, ETV6, VCPIP1, UBR5, ICE1, RP11-392O18.2, ADGRE2, NHLRC2,
AC074338.4, KLHL24, ZNF562, DOP1A, TMEM131L, RP11-14I17.1, CFL1P1, KIAA1328, CLIP1, ZNF264, INTS6, MTRNR2L2, RPL21P123, DIP2B, RP11-386I23.1, MBD5, RP11-62J1.3, HMGB1P7, PKNOX1, ASXL2, IGKV3D-7, AKAP13, ZNF746, RPL36AP33, RP11-256K9.1,
CDC73, CTA-276O3.4, FAM117B, AFTPH, REDIC1, AC140076.1, FCAR, SPATA1, BOD1L1, NEK4, PRDM4, PDE6A, IFNK, TNFAIP6, CDC42SE2, ZNF451, FGF9, PATL1, GALR1, IGKV3-20, TMC2, ZNF175, ZBTB24, EZR, RP11-473O4.1,
KDM3A, MTRNR2L7, ARID2, CCDC174, ZNF134, PDK1, TYW5, TUT4, IGKJ5, HK2, UBN2, ZNF292, TAS2R18P, QRSL1P3, SMAD2, MGA, SHC4, CEP135, ZNF460, GABRB2, ATXN2, ABCA1, RALGAPB, ZNF670-ZNF695, AC008072.1
